Transcription factor: SRCAP (Snf2 related CREBBP activator protein)
Species: Homo sapiens
Database: ChEA3 tissue library, pancreas
Content: genes co-expressed with the factor in samples of this tissue

Co-expressed genes (300):
ZNF142, KMT2D, SUPT6H, PHF12, ATXN2L, MED12, ARID1A, PRR12, CREBBP, NUMA1, INTS1, TNRC18, PCNX3, PTPN23, NCOR2, CIC, SRRM2, ZNF646, GBF1, HCFC1, ATN1, SETD1B, PPAN-P2RY11, INPPL1, SMARCC2,
PKD1P1, ATP13A1, DENND4B, AC138969.4, RNF31, ARHGEF11, DVL3, RPTOR, SETD1A, ZNF335, PPIL2, EP400, CASKIN2, RFX1, SLC26A1, RP11-958N24.1, NUP214, CLCN7, BAHCC1, PKD1P6, KDM2A, GGA3, LAMA5, KMT2B, RP11-1212A22.1,
MNT, MED15, MYO18A, FBXL19, PLEC, WDR24, RP11-384K6.6, CRAMP1, NDOR1, PPP1R10, ARHGAP39, PPRC1, CDC42BPB, ZNF592, R3HDM2, PKD1, CNOT3, RNF123, MAU2, CHERP, ATG2A, BCL9L, ITPR3, XYLT2, SBF1,
ZNF574, DIDO1, KATNIP, ZNF213, TMEM63B, ZNF865, POLRMT, TNPO2, TBC1D10B, FBRS, RIPOR1, PLXNB2, RPAP1, PPP1R13B, RAI1, SPEN, TRIOBP, ATG9A, MED24, MGRN1, ABCA2, SIPA1L3, SKI, CEP170B, WDR81,
TMEM184B, PNPLA6, TMEM94, LTBP3, SACK1H, NOTCH1, LDB1, OR6L2P, KANSL3, DPP9, ZC3H7B, TAOK2, REXO1, CELSR1, PIEZO1, SMG6, RP11-274B21.2, MOV10, TSC2, SLC9A8, MAML1, ACTMAP, LRRC14, RAVER1, ZDHHC8,
BRD4, SLC4A2, CRTC2, ZFP41, FAM193A, EHMT2, FBXL18, MINK1, RXRA, ZNF598, SIX5, SYVN1, CAPN15, SCRIB, DHX34, ZNF687, CCDC97, PROB1, MLLT1, XRCC3, IL17RA, HGS, ANKHD1-EIF4EBP3, AGRP, ZNF384,
TOM1L2, SIN3B, DGKQ, LAMB2, MTA1, PITPNM1, TEPSIN, ARAP1, PACS2, NPIPA1, LMF2, EDC4, ABCD1, SNAPC4, DHX38, AGRN, CHD3, DDX11, OSBPL5, TPCN1, AP5B1, MAVS, ZC3H4, LARP1, FAAP100,
LZTR1, DLG5, RPRD2, SCAF1, PIK3C2B, ZNF609, ITGB4, NEURL4, SEC16A, BRAT1, HECTD3, CABIN1, BICRA, ZMIZ2, UBAP2L, HSF1, CNOT12, MTCL2, ANAPC2, MAP2K7, ZNF316, MAN2B2, CPSF1, TTC7A, PIP5K1C,
INPP5E, FIZ1, LRFN4, ANKRD9, TAB1, PELP1, CUL9, SAMD10, GTF2IP12, SOX13, FLYWCH1, SSH3, TRIM11, POGZ, HR, MYO9B, CARD10, TRABD, MRTFA, NRBP2, DVL1, UBR4, AGAP5, USP21, CLUH,
H3-4, KLHL26, MPRIP, PLD2, RP11-359B20.1, ZNF282, NCLN, MEGF8, C15orf62, EVPL, ARHGAP32, ANKRD11, VAC14, AXIN1, TRAPPC14, TTLL12, OPLAH, HDAC10, PACS1, MARK2, INO80, SBNO2, ITPK1, HDAC7, ZBTB7B,
RNF213, GPR153, SIPA1, ZNF512B, ABCC10, FGFRL1, EML3, UNC93B1, GMEB2, GTF3C2, FHOD1, RP11-49I11.3, PLEKHH3, AP3D1, TOR4A, NCDN, CYP2D8P, ZNF341, TEKTIP1, AP2A1, TONSL, RP11-274B21.4, BRF1, RP11-887P2.3, MROH1,
ANKMY1, TRAF7, ZSWIM9, CLIP2, LINC00328-2P, MEN1, ARHGEF17, U51561.1, ARHGEF2, CICP14, MAP3K11, STK36, PIGQ, MT-ND5, PLCD3, SLC29A2, WIZ, SCAMP4, NLRX1, ZNF276, MORC2, MLLT6, SGSH, TOP3B, SLC1A5
